Disease: Leber congenital amaurosis 8
Species: Rattus norvegicus
Database: Alliance of Genome Resources disease annotations
Description: A Leber congenital amaurosis that is characterized by night blindness and thick unlaminated retinas and has material basis in mutation in the CRB1 gene on chromosome 1q31-q32.
Identifier: DOID:0110079
Synonyms: LCA8
Parent terms: is a autosomal recessive disease; is a Leber congenital amaurosis
Evidence codes: IEA electronic annotation

Associated genes (2):
- Crb1 (crumbs cell polarity complex component 1): implicated via orthology, IEA based on CRB1 (Hsa), Crb1 (Mmu), crb (Dme)
- Crb2 (crumbs cell polarity complex component 2): implicated via orthology, IEA based on crb (Dme)
